Organism: Homo sapiens
Source: Harmonizome dataset Pathway Commons Protein-Protein Interactions
Set type: interacting protein
Association: protein-protein associations from low-throughput or high-throughput protein-protein interaction data
Measurement: association by data aggregation

Genes (11):
- UBC (ubiquitin C)
- HOXA1 (homeobox A1)
- NGF (nerve growth factor)
- PTPRM (protein tyrosine phosphatase receptor type M)
- REN (renin)
- ITGA6 (integrin subunit alpha 6)
- AMH (anti-Mullerian hormone)
- CACNA1A (calcium voltage-gated channel subunit alpha1 A)
- ATN1 (atrophin 1)
- PMCH (pro-melanin concentrating hormone)
- APPBP2 (amyloid beta precursor protein binding protein 2)

Set: PCSK5
proprotein convertase subtilisin/kexin type 5. This gene encodes a member of the subtilisin-like proprotein convertase family, which includes proteases that process protein and peptide precursors trafficking through regulated or constitutive branches of the secretory pathway. The encoded protein undergoes an initial autocatalytic processing event in the ER to generate a heterodimer which exits the ER. It then sorts to the trans-Golgi network where a second autocatalytic event takes place and the catalytic activity is acquired. This encoded protein is widely expressed and one of the seven basic amino acid-specific members which cleave their substrates at single or paired basic residues. It mediates posttranslational endoproteolytic processing for several integrin alpha subunits and is thought to process prorenin, pro-membrane type-1 matrix metalloproteinase and HIV-1 glycoprotein gp160. Alternative splicing results in multiple transcript variants, some of which encode distinct isoforms, including a protease packaged into dense core granules (PC5A) and a type 1 membrane bound protease (PC5B). [provided by RefSeq, May 2014] (NCBI Entrez Gene Database, 5125)
Link: http://www.ncbi.nlm.nih.gov/gene/5125
